Organism: Schizosaccharomyces pombe
Source: Gene Ontology annotations
Aspect: molecular function
Evidence codes: IBA biological aspect of ancestor; IEA electronic annotation; IMP mutant phenotype

Genes annotated directly (1):
- erg4: enables, IMP PMID:18310029; IEA; IBA

GO term: Delta24(24-1) sterol reductase activity
Catalysis of the reaction: ergosterol + NADP+ = ergosta-5,7,22,24(24(1))-tetraen-3beta-ol + H+ + NADPH.
Identifier: GO:0000246
Synonyms: D24(24-1)-sterol reductase activity; sterol delta-24(28) methylene reductase activity; sterol delta-24(28) reductase activity
Parent terms: is a oxidoreductase activity, acting on the CH-CH group of donors, NAD or NADP as acceptor
